# Hereditary arterial and articular multiple calcification syndrome ORPHA:289601

Organism: Homo sapiens
Source: Enrichr library Orphanet Augmented 2021
Set type: genes associated with a disease
Resource: http://www.orphadata.org/

Genes (101):
- ABLIM3 (actin binding LIM protein family member 3)
- ANXA2 (annexin A2)
- AOX1 (aldehyde oxidase 1)
- ARHGEF28 (Rho guanine nucleotide exchange factor 28)
- ARSJ (arylsulfatase family member J)
- AXL (AXL receptor tyrosine kinase)
- BCAR3 (BCAR3 adaptor protein, NSP family member)
- CAPN2 (calpain 2)
- CAV1 (caveolin 1)
- CAV2 (caveolin 2)
- CAVIN1 (caveolae associated protein 1)
- CAVIN3 (caveolae associated protein 3)
- CCN2 (cellular communication network factor 2)
- CD44 (CD44 molecule (IN blood group))
- CD59 (CD59 molecule (CD59 blood group))
- CLIP4 (CAP-Gly domain containing linker protein family member 4)
- COL12A1 (collagen type XII alpha 1 chain)
- COPZ2 (coat protein complex I subunit zeta 2)
- CRIM1 (cysteine rich transmembrane BMP regulator 1)
- DKK1 (dickkopf Wnt signaling pathway inhibitor 1)
- DKK3 (dickkopf Wnt signaling pathway inhibitor 3)
- EGFR (epidermal growth factor receptor)
- EHD2 (EH domain containing 2)
- EMP1 (epithelial membrane protein 1)
- EPAS1 (endothelial PAS domain protein 1)
- EPHA2 (EPH receptor A2)
- EPS8 (EGFR pathway substrate 8, signaling adaptor)
- ERRFI1 (ERBB receptor feedback inhibitor 1)
- EVA1A (eva-1 homolog A, regulator of programmed cell death)
- EXT1 (exostosin glycosyltransferase 1)
- FAM114A1 (family with sequence similarity 114 member A1)
- FAP (fibroblast activation protein alpha)
- FOXL1 (forkhead box L1)
- FRMD6 (FERM domain containing 6)
- GBP3 (guanylate binding protein 3)
- GLIS3 (GLIS family zinc finger 3)
- GPR39 (G protein-coupled receptor 39)
- HEG1 (heart development protein with EGF like domains 1)
- HRCT1 (histidine rich carboxyl terminus 1)
- HRH1 (histamine receptor H1)
- IFNE (interferon epsilon)
- IFNWP19 (interferon omega 1 pseudogene 19)
- IGFBP3 (insulin like growth factor binding protein 3)
- IGFBP6 (insulin like growth factor binding protein 6)
- IL6ST (interleukin 6 cytokine family signal transducer)
- ITGA2 (integrin subunit alpha 2)
- ITGA3 (integrin subunit alpha 3)
- ITGB1 (integrin subunit beta 1)
- ITGBL1 (integrin subunit beta like 1)
- ITPRIPL2 (ITPRIP like 2)
- LAMB3 (laminin subunit beta 3)
- LMO7 (LIM domain 7)
- LOX (lysyl oxidase)
- LOXL2 (lysyl oxidase like 2)
- LTBP2 (latent transforming growth factor beta binding protein 2)
- LURAP1L (leucine rich adaptor protein 1 like)
- MET (MET proto-oncogene, receptor tyrosine kinase)
- MMP1 (matrix metallopeptidase 1)
- MT1E (metallothionein 1E)
- MT2A (metallothionein 2A)
- MVP (major vault protein)
- MYOF (myoferlin)
- NNMT (nicotinamide N-methyltransferase)
- NPAS2 (neuronal PAS domain protein 2)
- NT5E (5'-nucleotidase ecto)
- NTN4 (netrin 4)
- OSMR (oncostatin M receptor)
- PAM (peptidylglycine alpha-amidating monooxygenase)
- PAPSS2 (3'-phosphoadenosine 5'-phosphosulfate synthase 2)
- PARVA (parvin alpha)
- PDCD1LG2 (programmed cell death 1 ligand 2)
- PHLDA1 (pleckstrin homology like domain family A member 1)
- PHLDB2 (pleckstrin homology like domain family B member 2)
- PLAT (plasminogen activator, tissue type)
- PLSCR4 (phospholipid scramblase 4)
- PRSS23 (serine protease 23)
- PTPRK (protein tyrosine phosphatase receptor type K)
- PXDC1 (PX domain containing 1)
- S100A16 (S100 calcium binding protein A16)
- S100A3 (S100 calcium binding protein A3)
- S100A6 (S100 calcium binding protein A6)
- SEPTIN10 (septin 10)
- SERPINB7 (serpin family B member 7)
- SERPINE1 (serpin family E member 1)
- SNAI2 (snail family transcriptional repressor 2)
- SPATS2L (spermatogenesis associated serine rich 2 like)
- SRPX (sushi repeat containing protein X-linked)
- SRPX2 (sushi repeat containing protein X-linked 2)
- SYNC (syncoilin, intermediate filament protein)
- SYNPO (synaptopodin)
- TFPI2 (tissue factor pathway inhibitor 2)
- TGFB1I1 (transforming growth factor beta 1 induced transcript 1)
- TGFBI (transforming growth factor beta induced)
- TGFBR2 (transforming growth factor beta receptor 2)
- TGM2 (transglutaminase 2)
- THBS1 (thrombospondin 1)
- TM4SF1 (transmembrane 4 L six family member 1)
- TMEM171 (transmembrane protein 171)
- VEGFC (vascular endothelial growth factor C)
- WWTR1 (WW domain containing transcription regulator 1)
- ZBTB38 (zinc finger and BTB domain containing 38)
